Organism: Homo sapiens
Source: DisGeNET, all sources
Class: Neoplastic Process

Score below 0.1, mostly text-mined (19):
KRAS, BRAF, EGFR, ACTB, CCR6, DPYD, TYMP, SMAD4, MMP9, PTGS2, SRC, TP53, TYMS, PPARGC1A, RASSF1, WNT3A, MIR197, POTEF, HOTAIR

Disease: Stage IV Colorectal Cancer
UMLS: C0677950
